Organism: Mus musculus
Source: RegNetwork

Targets (935):
Bltp3a, Kmt2e, Zbtb39, Limd2, 4930480E11Rik, St6gal1, 9930012K11Rik, Pak1, Matcap1, Sptbn4, Zfp689, Rbfox1, Gns, Cep120, Gdap2, Adrb3, Dusp1, Acvr2a, Apbb3, Espl1, Gm904, Dapk1, Cgnl1, Frs2, Rb1,
Sertad3, Slc10a6, Pld3, Slc4a4, Fhip2b, Rab40c, Rasl10b, Arid3c, Plxnd1, Lcor, Trim33, Zfp282, Slc16a9, Entrep2, Eda, Cdc25a, Rasgrp1, Etnk2, Stx17, Lin28a, Smarcc1, Gprc5c, Acta1, Rnf128, Mga,
Plekhg6, Fndc3b, Klf8, Ntn1, Cbx5, Zfp512b, Unc5a, Hmcn1, Actr2, Fign, Map3k3, Mief1, Ammecr1l, Tob2, Grpel2, Thoc1, Ergic1, Tia1, Esyt1, Slc33a1, Rnf38, Nrarp, Psors1c2, Fntb, Rnf20,
Ncoa3, Txn2, Klhl23, Araf, Slc30a4, Ccnj, Tecpr2, Cep135, Adamts12, Tspan5, Tbkbp1, Rufy3, Dusp22, Rtl3, Wnt9b, Rbm38, Prkar2b, Ptprd, Cadm2, Kcnc2, Fas, Tmprss11f, Styk1, Tmprss2, Csnk2a1,
Btg2, Banf2, Pygo2, Tmed5, Hif3a, Inhbc, Dusp16, Kcnk18, Hic1, E2f6, Zswim5, Nme4, Armc8, Ppp2r2a, Ahctf1, Vsnl1, Arhgef6, Atp2a2, Zscan12, Scyl3, Mindy2, Cpeb3, Adrb2, Osmr, Slc14a2,
Pnisr, Slc25a27, Crem, Slc25a24, Nphp3, Pld5, Syt11, Kcnc1, Golga7, Mxd1, Asic1, Tmem121b, Abi3, Gale, Tgfbr3, Acer2, Abcc10, Nap1l1, Dennd6b, Pogz, Prrx1, Trpc7, Zmat4, Nrp2, Rab15,
Trim67, Map3k9, Col5a2, Rdh10, Dusp4, 5031439G07Rik, Etnk1, Rictor, Braf, Zc3hav1l, Ppp1r16b, Col15a1, Col4a5, Tmod2, Numbl, Dcaf15, AW549877, Brd3, Mbtps2, Nsmce2, Dusp7, Stimate, Tead4, Il13, B3gnt1,
Thrsp, Ring1, Uggt1, Il6, Grin2b, Rspo2, Mbtd1, Tgfbr1, Pex6, Gpr137, Fbxo32, Slc7a14, Cd164, Stab2, Mgat4a, Il36rn, Sec16b, Klc4, Gm773, Stk40, Mnt, Rnf170, Rps6ka4, Grik2, Spata2,
Zfp462, Slc30a1, P2rx1, Poglut1, Ulk2, Vcf1, Igf1r, Limk2, Slc6a1, Amot, Dcun1d3, Dcun1d2, Zcchc3, Cpm, Igdcc4, Ddi2, Liph, Sema6a, Strbp, Htr4, Hmga1b, Sec31a, Gask1b, Arhgap17, Tsc22d2,
Igsf1, Lsm11, Oprm1, Zbtb5, Lrig1, Arhgap28, Rbfox2, Xk, Efna1, Rab11fip4, Wnt1, Cald1, Stx3, Josd2, Leprotl1, Rdx, Txlna, Usp38, Map3k1, Sbk1, Rnf44, Slc22a23, Srek1, Stat3, Fam135a,
AI846148, Rnf7, Bcap29, Zfp697, Slc60a1, Rorc, Ppargc1a, Adam15, Nrg1, Limd1, Igf2bp2, Scd2, Frmd4b, Srebf2, Slc35c1, Eml6, Col1a2, Mex3a, Caskin1, Gpr157, Abcc5, Scn8a, Calu, Slc5a6, Plxna4,
Neo1, Col24a1, Senp2, Npas3, Adamts8, Tnfrsf1b, Pbrm1, Pgrmc1, Nrbp1, Zfp354b, Col4a2, Epha4, Arhgap12, Sec14l1, Pbx3, Prlr, Dnajc1, Tab2, Luc7l3, D16Ertd472e, Mapk9, Rtca, Stard3nl, Gpat4, Cry2,
Socs1, Ccnyl1, Slc8a2, Rab8b, Ndst3, Elovl4, Riok3, Stox2, Mllt10, Lyzl4, Plekhh1, Siral2, Rcc2, Tarbp2, Speg, Fras1, Ro60, Amer3, Igsf9, Slc20a1, Trib1, Taf5, Nemp1, Pdgfb, Onecut3,
Utrn, Tbx5, Tusc2, Ankfy1, Rp1, Tmem41a, Pcdh19, Acvr1c, Gng5, Mia2, Tnfrsf4, Arhgap26, Nkap, Faxc, Pik3ip1, Znrf3, Ddn, Kremen1, Mapk6, Prdm2, Erich3, Bzw1, Bin3, Klkb1, Calm1,
Prtg, Stk36, Dhx15, Clpb, Mgll, Cox7b, Pappa, Atxn7l3b, B3gat3, Surf4, Has2, Epha7, Gk, Zbtb10, Tnfaip8l3, Pla2g15, Ltn1, Nrtn, Klhl13, Msi2, Dab1, Snx30, Zbtb16, Loxl3, Swt1,
Lpgat1, Usp12, Marveld2, Eif6, Gnas, Lrig2, Il1a, Hmga2, Ankrd49, Galnt2, Crtam, Cbx2, Rnf5, Polr3d, Nipal4, Slc12a9, Dyrk1a, Ugcg, Rrp12, Ddx19b, Pxdn, Skil, Ccnd1, Ldah, Rbpj,
Lingo1, Mycbp, Nxt2, Nkiras2, Plpp6, Ccr7, Celf2, Cecr2, Slc4a8, Ctns, Fam43a, Atg16l1, Zfp280b, Igf1, Gask1a, Lcorl, Runx1t1, Lgals1, Bahd1, Arhgef15, Tgds, Mll2, Prr14l, Fcho1, Slco5a1,
Dlst, Rgs9bp, Klhl6, Arid1b, AI597468, Ctdspl2, Crtac1, Bcl2l1, Usp47, Trhde, Trim71, Cacna1d, Fbxl14, Zfyve16, Lratd2, Fgf4, Ppargc1b, Bcl7c, Tent2, Med8, Fkbp15, Cacnb4, Pbx2, Hlf, Plekho1,
Ints2, Egln2, Diaph2, Lrig3, Arrdc4, Greb1l, Soat2, Prrg3, Gnal, Dusp9, Xpot, Sbno1, Rab11fip1, Poli, Dhx57, Cd200r1, Tor1aip2, Zfp516, Crct1, Edn1, Pptc7, Sema4f, Nat8l, Arpp19, Kcnc3,
Birc6, Gabra6, Ptpru, Cpeb2, Hap1, Usp32, Snap23, Wasl, Gatm, Gxylt1, Fbxl12, Col14a1, Zfp710, Igf2bp3, Lin28b, Fcsk, Foxp2, Tspan13, Slc35d2, Gga3, Zfyve26, Mpp3, Mmp11, Lmbr1l, Pax3,
Klhl24, Hoxd13, Hook1, Ms4a13, Tsc1, Slc31a1, Tmpo, Cpd, Cntrl, Brwd1, Arhgap20, Slc8b1, Dmd, Btbd3, Kif2a, Nr6a1, Prr18, Syt7, Eea1, Slamf6, Ttc14, B3galt1, Ccnd2, Abcb9, Zfp275,
Uspl1, Pnkd, Crk, Slc6a5, Hif1an, Onecut2, Gcnt4, Amelx, Spryd4, Il10, Nlk, Klhdc8b, Fasl, Insr, Bsn, Xirp1, Cd276, E2f2, Cdv3, Aen, Slc2a12, Arpp21, Taf9b, Dkk3, Ccny,
Trpm6, Slc38a6, Dlc1, Sema4g, Meis2, Zfp341, Aldh6a1, Esrrb, Dzip1, Wnt9a, Tet3, Csrnp2, Stat2, Myo1f, Nek3, Col4a1, Ppme1, Fbxo30, Marchf9, Gpr137b, Farp1, Epb41l1, Igdcc3, Cacfd1, Zfp185,
Mdfi, Scn11a, Kdm3a, Igf2bp1, Eif4g2, Fnip1, Tpp1, Sall3, Klf14, E2f5, Cep164, Pcdh20, Rfx6, Prkcb, Myrip, Prdm1, Rragd, Cobll1, Nid2, Fgd6, Arid3b, Nras, 5430421N21Rik, Chp1, Hnrnpdl,
Txlng, Lgr4, Lbh, Ago4, Nova1, Dcx, Dst, Best2, Odz2, Piga, Ylpm1, BC024659, Plagl2, Frem2, Robo2, Chd9, Ap1s1, Vav3, Btbd9, Lhx9, Arl4d, Palm3, Arid3a, Nme6, Apba1,
Iqcb1, Acvr1b, Cldn12, Il12a, Prss22, Grid2ip, Nceh1, Entpd7, Zfp473, Impg2, Zfp322a, Adamts15, Gpr45, Tspan2, Msr1, Reep1, Dpf2, Zfp354a, Nkd1, Ralb, Plxnc1, Dmp1, Yod1, Ikbke, Bckdk,
Doc2a, Vstm5, Usp24, Cyp46a1, Chrd, Zc3h3, Ezh2, Zfp362, Slc31a2, Bzw2, Prpf38b, Nars2, Ercc6, Adrb1, Dot1l, Papolg, Atosb, Casp3, P4ha2, Masp1, Cacna1e, Dbndd2, Gipc1, Elp1, Fnip2,
Trappc1, Ero1a, Snx16, Sec24c, Pop5, Dlgap1, Itgb3, Zfp583, Bcl7a, Col27a1, AU019823, Klk10, Gpatch3, Sh2b3, Tead3, Iglon5, Scn5a, Medag, Chd4, Tnik, Zdhhc24, Letmd1, Slc10a7, Tmem107, Crtap,
Syncrip, Adh4, Dlgap4, AI464131, Thoc2, Ino80d, Pard6b, Zfp553, Hoxd1, Dmrtc2, Penk, Lbr, Fcgbpl1, Tlnrd1, 1600012H06Rik, Abcg1, Parp16, Ankrd52, Cpsf4, Hsd3b2, Greb1, Vash2, Smim3, Otof, Ints6l,
Tmem167, Spred3, Adipor2, Ar, Cdc34, Hmga1, Psd3, Cemip2, Ccdc25, Fate1, Akap6, Panx2, Acot11, Edem3, Smarcad1, Fam184b, Mmp14, Tet2, Xrcc6, Adamts5, Map4k4, Sack1g, Tcta, Thbs1, Pth,
Mycl, Zfp2, Gas7, Sall4, Coil, Katnbl1, Hk2, D630008O14Rik, Rgs8, Setmar, Ddx19a, Ghr, Angptl2, Fndc3a, Sec61g, Rcn1, Ubn2, Napepld, Ets1, Hdgfl3, Slf2, Dgka, Slc16a14, Lmx1a, Pcyt1b,
Ngf, Rpusd3, Slc25a18, Cops7b, Lrrc58, Atg4b, Cask, App, Clasp2, Taok1, Npepl1, Galnt1, Nrk, Kif21b, Tmem198b, Pbx1, Elmo2, Nedd4l, Loricrin, Slc5a9, Ppt2, Zfp740, Slitrk5, Ythdf3, Strc,
Sfmbt1, Asap1, Syt1, Myc, St8sia1, Slc2a3, Zbtb26, Ikbkg, Cpa4, Pgm2l1, Stk39, Meis3, Mecp2, Zfp248, Atrnl1, Lonrf3, Xpo7, Begain, Bach1, Atxn1l, Hoxc9, Ikzf2, Sf3a3, Efhd2, Dusp6,
Kctd17, Khsrp, Iars1, Dock3, Cyb561d1, Slc4a7, Cap1, Dnaja2, Trim41, Ndst2, Sema4c, Pom121, Gdf6, Rgs16, Eif5b, Gabpa, Golt1b, Map4k3, Cnot2, Ube2m, Nod2, Tmem65, Hdlbp, Aqp4, Pald1,
Hspb2, Gpat3, Olr1, Dnajb9, Snx5, Habp4, Atp2b3, Alox12, Hoxa1, Agap1, Hoxa4, Stxbp5, Ppm1f, Tspan18, Usp21, Sox13, Naa30, Mtpn, Ms4a8a, Frmd5, Gnptab, Gpr156, Sdk1, Abl2, Dagla,
Clp1, Tnfaip3, Klhl31, Kctd21, Cercam, Srgap3, Kif1b, Sp8, Nefm, Gtf2i, Dnase1l2, Dtx2, Sowaha, Pitpnm3, Mycn, Gpatch2, Skida1, Trib2, Sub1, Hand1, Prmt2ip, Iqgap2, Esr2, Gdpd1, Trabd,
Rab6b, Arl5a, Bloc1s6, Kcnc4, Zfp644, Lrfn4, Hectd2, Phf8, Ttll4, Ap2s1, Wdr37, Pdpk1, Klhl9, Inpp5a, Dpp3, Lalba, Rrm2, Xkr8, Cnnm4, Idnk, Lrrc20, Atp2b4, Dtx4, Tut4, Samtor,
Timm17b, Spry1, Gpcpd1, Qars1, Nol4l, Uhrf2, Mob4, Hic2, Eogt, Slc26a3

Regulator: mmu-let-7f-5p
